abnormal jaw morphology
Mus musculus, Mouse Genome Informatics, Mammalian Phenotype annotations of single-gene genotypes

any structural anomaly of the bony framework of the mouth where the teeth are held

Identifier: MP:0000454
Synonyms: 'abnormal jaw skeleton morphoogy'
Parent terms: is a abnormal viscerocranium morphology
Child terms with annotated genes: abnormal maxilla morphology (158); abnormal mandible morphology (191); micrognathia (112); abnormal alveolar process morphology (24); retrognathia (8); prognathia (3); syngnathia (2); jaw cyst (2); abnormal dental arch morphology (330); agnathia (31); jaw transformation (3)
Further genes annotated only to more specific terms: 562

Genes whose perturbation gives this phenotype (36):
- Ambn (ameloblastin): Ambn<tm1Nid>/Ambn<tm1Nid> PMID:15583034
- Cdc73 (cell division cycle 73, Paf1/RNA polymerase II complex component): Cdc73<Gt(RRE190)Byg>/Cdc73<+> PMID:28288139
- Ctsk (cathepsin K): Ctsk<tm1Ypl>/Ctsk<tm1Ypl> PMID:17210673
- Dlx5 (distal-less homeobox 5): Dlx5/Dlx6<tm1Levi>/Dlx5/Dlx6<tm1Levi> PMID:12434331
- Dlx6 (distal-less homeobox 6): Dlx5/Dlx6<tm1Levi>/Dlx5/Dlx6<tm1Levi> PMID:12434331
- Ednra (endothelin receptor type A): Ednra<tm6(Edn1)Hku>/Ednra<+> PMID:19017795; Ednra<m1Mhda>/Ednra<m1Mhda> PMID:27671791
- Eya1 (EYA transcriptional coactivator and phosphatase 1): Eya1<tm1Rilm>/Eya1<tm1Rilm> PMID:10471511
- Fam20c (FAM20C, golgi associated secretory pathway kinase): Fam20c<tm1Lex>/Fam20c<tm1Lex> PMID:22732358
- Gata3 (GATA binding protein 3): Gata3<tm1Gsv>/Gata3<tm1Gsv> PMID:34383890
- Gena119: Gena119/Gena119<+>
- Gsc (goosecoid homeobox): Gsc<tm1Bhr>/Gsc<tm1Bhr> PMID:7555726
- Gtf2ird1 (general transcription factor II I repeat domain-containing 1): Gtf2ird1<Tg(Alb1-Myc)166.8Sst>/Gtf2ird1<Tg(Alb1-Myc)166.8Sst> PMID:22652393
- Hand2 (heart and neural crest derivatives expressed 2): Hand2<tm2Eno>/Hand2<tm2Eno> PMID:19211672
- Ift27 (intraflagellar transport 27): Ift27<tm1b(EUCOMM)Hmgu>/Ift27<tm1b(EUCOMM)Hmgu> PMID:25446516
- Irf6 (interferon regulatory factor 6): Irf6<Gt(OST398253)Lex>/Irf6<Gt(OST398253)Lex> PMID:17041601
- Ltbp1 (latent transforming growth factor beta binding protein 1): Ltbp1<tm1Rawe>/Ltbp1<tm1Rawe> PMID:17950478
- Mecp2 (methyl CpG binding protein 2): Mecp2<tm1.1Bird>/Y PMID:11242117; Mecp2<tm1.1Bird>/Mecp2<tm1.1Bird> PMID:11242117
- Mfsd12 (major facilitator superfamily domain containing 12): Mfsd12<gr>/Mfsd12<gr>
- Morc2a (microrchidia 2A): Morc2a<em1(IMPC)Wtsi>/Morc2a<em1(IMPC)Wtsi>
- Mut579: Mut579/Mut579<+>
- Pax1 (paired box 1): Pax1<un-ex>/Pax1<un-ex>
- Psip1 (PC4 and SFRS1 interacting protein 1): Psip1<Gt(betageo)1Hgs>/Psip1<Gt(betageo)1Hgs> PMID:16980622
- Rdns: Rdns/Rdns<+> PMID:26234751
- Ror2 (receptor tyrosine kinase-like orphan receptor 2): Ror2<tm1Ymi>/Ror2<tm1Ymi> PMID:14745966
- Satb2 (special AT-rich sequence binding protein 2): Satb2<tm1(cre)Vit>/Satb2<tm1(cre)Vit> PMID:16960803; Satb2<tm1(cre)Vit>/Satb2<+> PMID:16960803; Satb2<Mhdabap002>/Satb2<Mhdabap002> PMID:22527485
- sc (screwtail): sc/sc
- Sfn (stratifin): Sfn<Er>/Sfn<Er> PMID:479550
- Sh3bp2 (SH3-domain binding protein 2): Sh3bp2<tm1Bjro>/Sh3bp2<tm1Bjro> PMID:17218256
- Ski (ski proto-oncogene): Ski<tm1Cco>/Ski<tm1Cco> PMID:9284043
- Slc39a13 (solute carrier family 39 (metal ion transporter), member 13): Slc39a13<tm1Thir>/Slc39a13<tm1Thir> PMID:18985159
- Thpr: Thpr/Thpr<+>
- Tmem161b (transmembrane protein 161B): Tmem161b<em3Jgg>/Tmem161b<em3Jgg> PMID:36669109
- Twsg1 (twisted gastrulation BMP signaling modulator 1): Twsg1<tm1.1Mboc>/Twsg1<tm1.1Mboc> PMID:15013800
- Wwp2 (WW domain containing E3 ubiquitin protein ligase 2): Wwp2<Gt(HMA140)Byg>/Wwp2<Gt(HMA140)Byg> PMID:21170031
- Zeb1 (zinc finger E-box binding homeobox 1): Zeb1<tm2Yhi>/Zeb1<tm2Yhi> PMID:9389660
- Zic3 (zinc finger protein of the cerebellum 3): Zic3<tm1Jwb>/Zic3<tm1Jwb> PMID:17127413; Zic3<tm1Jwb>/Y PMID:17127413
